# Regulation of immune response in the intestine WP2234

Organism: Caenorhabditis elegans
Source: WormEnrichr library WikiPathways 2018
Set type: genes taking part in a curated pathway

Genes (25):
akt-1, akt-2, atf-7, daf-16, daf-2, dgk-1, egl-30, egl-8, elt-2, ets-4, fshr-1, goa-1, ins-7, irg-1, lys-2, lys-7, nsy-1, pmk-1, sek-1, sgk-1, spp-1, sysm-1, tir-1, tpa-1, zip-2
